# Abnormal Tendon Morphology MP:0005503

Organism: Mus musculus
Source: Enrichr library MGI Mammalian Phenotype Level 4 2024
Set type: genes associated with a phenotype
Resource: http://www.informatics.jax.org/

Genes (18):
Ank, Col14a1, Col1a2, Col6a3, Comp, Dcn, Fbn1, Fmod, Ids, Lum, Mkx, P3h1, Pax9, Pcolce, Ptch1, Scx, Thbs2, Tnmd
